Gene list: PMC4791758-13046 2016 317 MOESM3 ESM.xlsx-Up-Symbol
Species: Homo sapiens
Database: Enrichr library Rummagene signatures
Study: PMC4791758
Set type: gene sets mined from supplementary tables of open-access papers
Resource: https://rummagene.com/

Labelled up (760):
ABCG1, ABR, ACSL5, ACTA2, ACTB, ACTN1, ACVR1, ADAM10, ADAM12, ADAM28, ADAM9, ADAMTS12, ADAMTS2, ADCY7, ADGRF1, ADGRG6, AEBP1, AGR2, AGR3, AHNAK2, AHR, AK4, AK4P3, ALOX5, ALOX5AP,
AMIGO2, AMMECR1, ANKRD22, ANLN, ANO1, ANTXR1, ANTXR2, ANXA1, ANXA10, ANXA2, ANXA2P2, ANXA3, AP1S3, APLP2, APOC1, APOE, APOL1, APOL2, AREG, ARHGAP26, ARHGAP42, ARHGDIB, ARL4C, ARPC1B, ARPC5,
ASAP2, ASPH, ASPHD2, ASPM, ATP1B3, ATP2C1, B3GNT5, B4GALT5, BAIAP2L1, BASP1, BCL10, BCL11B, BCL2A1, BGN, BHLHE40, BICD1, BIK, BIRC3, BMAL2, BPGM, BST2, C1GALT1, C1QTNF3, CALD1, CALU,
CAMK2N1, CAP1, CAPG, CAPN8, CASP1, CCL18, CCL20, CCL3, CCL3L1, CCL3L3, CCN4, CCNA2, CCNB1, CD109, CD300A, CD300LF, CD47, CD52, CD55, CD86, CD9, CDC42EP5, CDCA7, CDH11, CDH3,
CDK1, CDKN2A, CDKN2B, CEACAM1, CEACAM21, CEACAM5, CEACAM6, CEACAM7, CENPF, CENPK, CENPW, CEP170, CEP55, CFB, CFL1, CHML, CHST11, CKAP2, CKLF, CKS2, CLDN1, CLDN18, CLDN2, CLDN23, CLDN4,
CLEC7A, CLIC1, CMTM3, CMTM6, CNIH4, COL10A1, COL11A1, COL12A1, COL16A1, COL1A1, COL1A2, COL3A1, COL4A1, COL5A1, COL5A2, COL8A1, COL8A2, COMP, CORIN, CORO1C, CORO2A, COTL1, CP, CPNE8, CRACD,
CRIP1, CSTA, CSTB, CTHRC1, CTSA, CTSB, CTSC, CTSE, CTSK, CTSS, CTTNBP2NL, CXCL1, CXCL10, CXCL14, CXCL16, CXCL2, CXCL3, CXCL5, CXCL6, CXCR4, CYB5R2, CYP3A5, DACT1, DCBLD1, DCBLD2,
DDX60, DHRS9, DIO2, DKK1, DKK3, DLG1, DLGAP5, DMBT1, DOCK5, DPY19L1, DPYSL3, DTL, DUOX2, DUSP5, DUSP6, ECM1, ECT2, EDIL3, EDNRA, EFNA1, EFNA5, EFNB2, EGLN3, EHF, EIF5A2,
ELF3, ELF4, ELOVL6, EMB, ENDOD1, ENO1, ENO2, ENTPD1, EPHA4, EPPK1, EPS8, EPSTI1, EPYC, EREG, ERI1, ERO1A, ETS2, ETV1, F5, FAP, FAR2, FAT1, FBN1, FBXO32, FCER1G,
FCGR3A, FCGR3B, FERMT1, FGD5, FGD6, FHL2, FLNA, FN1, FNDC1, FOSL2, FOXC1, FOXF2, FOXL1, FOXQ1, FSCN1, FXYD3, FXYD5, FZD2, GABRP, GALNT10, GALNT4, GALNT5, GAS2L3, GATA3, GBP1,
GBP2, GBP3, GCNT3, GDA, GINS1, GJB2, GNA15, GOLM1, GPC6, GPNMB, GPR137B, GPR87, GPRC5A, GPX2, GPX8, GREM1, GRHL1, H2BC5, HAVCR2, HBEGF, HEPH, HIP1, HK1, HK2, HMG20B,
HMGA2, HOPX, HOXA3, HOXB2, HOXB3, HOXB6, HOXB7, HOXC6, HPS3, HPSE, HRH1, HS3ST1, HSD17B6, ICAM1, ID1, ID3, IER3, IER5, IER5L, IFI27, IFI27L1, IFI27L2, IFI30, IFI35, IFI44,
IFI44L, IFIT1, IFIT1B, IFIT2, IFIT3, IFITM1, IFITM3, IGF2BP3, IGFBP3, IGFBP5, IGSF6, IL18, IL1R2, IL1RAP, IL1RN, INAVA, INHBA, INPP4B, IRAK2, IRF9, ISG15, ISG20, ISLR, ISM1, ITGA2,
ITGA3, ITGAM, ITGB1, ITGB2, ITGB4, ITGB5, ITGB6, ITGBL1, ITPR3, JPT1, JUP, KCNK1, KCNN4, KDM5B, KIAA1217, KIF14, KITLG, KLF2, KLF5, KLF7, KLHL29, KLK10, KPNA2, KRT17, KRT19,
KRT23, KRT6A, KRT6B, KRT6C, KRT7, KRT8, KYNU, LACTB, LAMA3, LAMA4, LAMB3, LAMC2, LAPTM5, LBH, LCK, LCN2, LDHA, LDLR, LEF1, LEMD1, LGALS1, LGALS3, LGALS3BP, LGALS4, LIF,
LMO4, LOX, LOXL1, LOXL2, LPAR5, LPCAT2, LPP, LRRC15, LRRFIP1, LRRN1, LY6E, LY75, LY75-CD302, LYZ, MACROD2, MACROH2A1, MAD2L1, MAFF, MAL2, MALL, MAP3K8, MAP4K4, MARCKSL1, MATN3, MBOAT1,
MBOAT2, MCUB, MDK, MEGF6, MELK, MELTF, MET, MFAP2, MFAP5, MFGE8, MGLL, MICA, MICAL2, MICB, MICOS10-NBL1, MLLT3, MLPH, MMP1, MMP11, MMP12, MMP14, MMP28, MMP7, MMP9, MNDA,
MPZL1, MPZL2, MR1, MREG, MSANTD3-TMEFF1, MSLN, MTMR11, MUC20, MUC4, MUC5B, MUCL3, MVP, MX1, MX2, MXD1, MXRA8, MYL9, MYLK, MYO1E, MYOF, N4BP1, NAV1, NBL1, NCEH1, NCF2,
NCK1, NDC80, NEK2, NEK6, NET1, NFE2L3, NHS, NMI, NMU, NNMT, NOX4, NPC1, NPR3, NQO1, NRP2, NT5DC2, NT5E, NTM, NUAK1, NUSAP1, OAS1, OAS2, OAS3, OLFM4, OLFML2B,
OLR1, ONECUT2, OPN3, OSBPL10, OSBPL3, OSMR, PALLD, PANX1, PAQR8, PARP9, PCDH7, PCSK5, PDLIM3, PDLIM7, PDPN, PDZK1IP1, PEA15, PELI1, PERP, PFKFB3, PFKP, PFN1, PGK1, PGM2, PGM2L1,
PHLDA1, PHLDA2, PLA2G7, PLAC8, PLAT, PLAU, PLAUR, PLD1, PLEC, PLEK2, PLEKHA2, PLPP4, PLS1, PMAIP1, PMEPA1, PNMA1, POC1B-GALNT4, POGLUT2, PON2, POSTN, PPL, PPP1R3B, PRAG1, PRC1, PRDM1,
PRDX1, PRKCI, PROM1, PRR11, PRR5L, PRRG1, PRRX1, PSG1, PSG3, PSG4, PSG6, PSG7, PSG8, PSG9, PSMB8, PSMB9, PTGS2, PTPN12, PTPRC, PTTG1, PTTG2, PTTG3P, PXDN, PYCARD, PYHIN1,
RAB31, RAB34, RAC2, RACGAP1, RAI14, RALA, RAP2B, RAPH1, RASAL2, RASGRP1, RCN1, RCN3, REG4, RGS1, RGS10, RHBDL2, RHPN2, RHPN2P1, RIT1, RND3, RNF145, RNF213, ROBO1, RRAS, RRM2,
RSAD2, RTP4, RUNX1, RUNX2, S100A10, S100A11, S100A14, S100A16, S100A2, S100A4, S100A6, SACK1D, SAMD9L, SAT1, SCD, SCEL, SCIN, SCNN1A, SDC1, SDC4, SDR16C5, SEMA3C, SERPINA1, SERPINB2, SERPINB3,
SERPINB4, SERPINB5, SERPINB9, SERPINH1, SESTD1, SFN, SFTA2, SGIP1, SGMS2, SGPP2, SH3KBP1, SHISA2, SHROOM3, SIPA1L2, SKAP2, SLC11A1, SLC12A2, SLC16A1, SLC16A3, SLC16A4, SLC16A6, SLC1A1, SLC22A3, SLC24A3, SLC2A1,
SLC2A14, SLC2A3, SLC39A10, SLC44A1, SLC44A4, SLC6A14, SLC6A6, SLC7A7, SLCO3A1, SLFN5, SLPI, SMC4, SMS, SMURF1, SMYD3, SOX11, SOX4, SOX9, SPAG1, SPARC, SPATS2L, SPOCK1, SPON2, SPP1, SPTLC2,
SQLE, SRPX2, ST6GALNAC1, STAMBPL1, STAT1, STEAP1, STEAP1B, STING1, STX7, STYK1, SUCNR1, SULF1, SULF2, SULT1C2, SYT13, SYTL2, TACSTD2, TAF9B, TAFA5, TAGLN, TAGLN2, TAP1, TAP2, TFAP2A, TFF1,
TFPI, TGFB1, TGFB1I1, TGFB2, TGFBI, TGFBR1, TGIF1, TGM2, THBS2, THY1, TIGAR, TIMP1, TM4SF1, TMC5, TMEFF1, TMEM158, TMEM200A, TMEM45B, TMOD3, TMPRSS3, TMPRSS4, TMSB10, TNFAIP2, TNFAIP3, TNFAIP6,
TNFRSF10A, TNFRSF10B, TNFRSF10C, TNFRSF10D, TNFRSF11B, TNFRSF21, TNFSF10, TNFSF11, TNFSF13B, TNFSF4, TNIK, TOP2A, TOX3, TPBG, TPM2, TPM4, TPRG1, TREM1, TRIB2, TRIM14, TRIM29, TRIM31, TRIM59, TRIO, TRNP1,
TSPAN1, TSPAN8, TSPO, TUBA1B, TUBA1C, TUBA4A, TWIST1, TYROBP, UBA6, UBE2L6, UBE2S, UHMK1, ULBP1, ULBP2, ULBP3, VCAN, VCL, VDR, VNN1, VSIG1, WDR72, WFDC2, WNT2, WNT5A, XAF1,
XDH, XRCC4, YWHAZ, ZG16B, ZNF267, ZNF365, ZNF532, ZNF703, ZWINT, ZYX
